# Genistein

Organism: Homo sapiens
Source: Harmonizome dataset DrugBank Drug Targets
Set type: drug
Association: protein-drug associations by manual literature curation
Measurement: association by literature curation

7-Hydroxyisoflavone with additional hydroxy groups at positions 5 and 4'. It is a phytoestrogenic isoflavone with antioxidant properties. (Chemical Entities of Biological Interest Ontology, CHEBI_28088)

Genes (9):
ABCC1, ABCG2, ESR1, ESR2, NCOA1, NCOA2, PTK2B, TOP2A, TTR

Link: http://www.drugbank.ca/drugs/DB01645
